Pineal_gland (part 2 of 2)
Homo sapiens, Enrichr library Jensen TISSUES

Set type: genes or proteins expressed in a tissue or cell type
Resource: http://tissues.jensenlab.org/

Genes, continued:
MRPS14, MRPS15, MRPS18A, MRPS18B, MRPS23, MRPS25, MRPS26, MRPS27, MRPS28, MRPS30, MRPS31, MRPS33, MRPS34, MRPS35, MRPS5, MRPS7, MSANTD3-TMEFF1, MSH2, MSH5, MSH6, MSI1, MSL1, MSMO1, MSN, MSRB1,
MSRB2, MSX1, MT-ND6, MT3, MT4, MTA1, MTARC1, MTARC2, MTCH1, MTCH2, MTCL1, MTCP1, MTDH, MTERF3, MTHFD1, MTHFS, MTIF2, MTIF3, MTMR2, MTMR4, MTMR6, MTMR9, MTOR, MTPN, MTR,
MTREX, MTRFR, MTRR, MTSS1, MTSS2, MTUS1, MTUS2, MTX1, MTX2, MUC19, MUC3A, MUC5B, MUS81, MUTYH, MVP, MXI1, MXRA7, MXRA8, MYBL2, MYC, MYCBP2, MYCBPAP, MYD88, MYDGF, MYG1,
MYH10, MYH14, MYH7B, MYH9, MYL10, MYL12A, MYL12B, MYL6, MYL6B, MYLK, MYNN, MYO10, MYO18A, MYO18B, MYO1D, MYO6, MYO7A, MYO7B, MYO9A, MYO9B, MYOC, MYRF, MYT1, MZB1, MZF1,
N4BP2L2, NAA10, NAA16, NAA20, NAA35, NAA40, NAA50, NAA60, NAAA, NAALADL2, NAB2, NABP2, NACC1, NADK2, NAE1, NAGK, NANS, NAP1L1, NAP1L2, NAP1L3, NAP1L4, NAPA, NAPRT, NARF, NARS1,
NASP, NAT10, NAT16, NAT9, NAV2, NAXD, NBAS, NBEA, NBEAL1, NBL1, NBN, NBR1, NCALD, NCAM1, NCAN, NCAPD3, NCAPG, NCAPG2, NCBP2, NCF2, NCK2, NCKAP1, NCKAP1L, NCKIPSD, NCLN,
NCOA1, NCOA3, NCOA4, NCOA7, NCOR1, NCOR2, NCSTN, NDE1, NDEL1, NDFIP1, NDN, NDRG1, NDRG2, NDRG3, NDRG4, NDST1, NDUFA1, NDUFA10, NDUFA11, NDUFA12, NDUFA13, NDUFA2, NDUFA5, NDUFA6, NDUFA7,
NDUFA8, NDUFA9, NDUFAB1, NDUFAF1, NDUFAF3, NDUFAF5, NDUFB1, NDUFB10, NDUFB11, NDUFB2, NDUFB3, NDUFB4, NDUFB5, NDUFB6, NDUFB7, NDUFB8, NDUFB9, NDUFC1, NDUFC2, NDUFS1, NDUFS2, NDUFS3, NDUFS4, NDUFS5, NDUFS6,
NDUFS7, NDUFS8, NDUFV1, NDUFV2, NEBL, NECAB1, NECAB3, NECAP1, NECTIN2, NEDD1, NEDD4L, NEDD8, NEDD9, NEFH, NEFM, NEIL1, NEK4, NEK7, NEK9, NELFB, NELFE, NELL2, NES, NET1, NEU1,
NEUROD1, NEUROD2, NEUROD4, NEXN, NF2, NFAM1, NFASC, NFATC2IP, NFATC4, NFE2L1, NFE2L2, NFIB, NFIC, NFIL3, NFKBIA, NFU1, NFYB, NFYC, NGLY1, NGRN, NHERF1, NHLRC2, NHP2, NIBAN2, NIFK,
NIN, NINL, NIPA2, NIPAL1, NIPAL3, NIPSNAP1, NIPSNAP2, NISCH, NIT1, NIT2, NKAIN4, NKAP, NKIRAS2, NKRF, NKTR, NLGN1, NLK, NLRP1, NLRX1, NMB, NME1-NME2, NME4, NME7, NMRK1, NMT1,
NNAT, NOAZFP, NOB1, NOL11, NOL12, NOL3, NOL4, NOL4L, NOL6, NOL7, NOL9, NOLC1, NOM1, NOMO1, NONO, NOP10, NOP2, NOP53, NOP56, NOS1AP, NOSIP, NOTCH2NLA, NOTCH3, NOTCH4, NPC1,
NPC2, NPDC1, NPEPL1, NPEPPS, NPHP3, NPLOC4, NPM1, NPPA, NPR1, NPR2, NPRL2, NQO1, NQO2, NR1D1, NR1D2, NR2C1, NR2C2, NR2F1, NR2F2, NR2F6, NR3C1, NR4A2, NRBP1, NRBP2, NRCAM,
NRDC, NREP, NRIP1, NRK, NRN1, NRN1L, NRSN2, NRXN1, NSA2, NSF, NSFL1C, NSL1, NSMCE1, NSMCE3, NSMCE4A, NSMF, NSRP1, NT5C, NT5C1B, NT5C2, NT5C3B, NTAN1, NTF3, NTNG2, NTRK1,
NTRK2, NUBP2, NUBPL, NUCB1, NUCB2, NUCKS1, NUCLEOLIN, NUDCD1, NUDT1, NUDT12, NUDT15, NUDT3, NUDT4, NUDT9, NUF2, NUMBL, NUP107, NUP133, NUP153, NUP210L, NUP43, NUP50, NUP93, NUPR1, NUTF2,
NUTM2F, NXF1, NXN, NXPE1, NXPH3, NXPH4, NYAP2, OARD1, OAS3, OAT, OAZ1, OAZ2, OCA2, OCIAD1, OCSTAMP, ODC1, ODR4, OFD1, OGA, OGDH, OGDHL, OGFOD1, OGFR, OGT, OLA1,
OLFM1, OPCML, OPTN, OR10G7, OR52K1, OR5T3, ORAI3, ORC3, ORC4, OS9, OSBP, OSBPL1A, OSBPL2, OSBPL8, OSGEP, OSTM1, OTUB1, OTUD4, OTUD6B, OTX2, OVOL3, OXA1L, OXCT1, OXR1, P2RY6,
P4HA1, P4HA2, P4HB, P4HTM, PA2G4, PAAF1, PABPC4, PABPN1, PACS1, PACS2, PACSIN1, PACSIN2, PADI1, PADI2, PAF1, PAFAH1B1, PAFAH1B3, PAG1, PAGE3, PAGR1, PAICS, PAIP1, PAIP2B, PAK1IP1, PAK2,
PAK4, PAK6, PALM, PALM2AKAP2, PAM, PAM16, PAN2, PAN3, PANK2, PANK3, PANK4, PAPOLA, PAPSS1, PAQR4, PAQR6, PARK7, PARL, PARM1, PARP1, PARP10, PARP12, PARP2, PARP4, PARP8, PATJ,
PAWR, PAX6, PAXBP1, PBX1, PBX2, PBX3, PBXIP1, PCBD1, PCBP1, PCBP2, PCBP3, PCBP4, PCCB, PCDH10, PCDH11X, PCDH12, PCDHAC2, PCDHGC4, PCF11, PCGF1, PCGF3, PCID2, PCLO, PCM1, PCMT1,
PCMTD2, PCNA, PCNP, PCNX4, PCP4, PCSK1, PCSK1N, PCSK2, PCYOX1, PDAP1, PDCD10, PDCD4, PDCD5, PDCD6, PDCD6IP, PDCL2, PDCL3, PDE10A, PDE12, PDE2A, PDE4A, PDE4D, PDE6D, PDE6G, PDE6H,
PDE8A, PDE8B, PDGFA, PDGFC, PDGFRA, PDHA1, PDHB, PDHX, PDIA3, PDIA4, PDIA5, PDIA6, PDLIM1, PDLIM2, PDLIM3, PDLIM4, PDLIM5, PDS5A, PDSS1, PDXDC1, PDXK, PDZD2, PDZD4, PDZD9, PEA15,
PEBP1, PEF1, PEG10, PEG3, PELI1, PELI2, PELP1, PEPD, PER1, PER2, PER3, PEX10, PEX11B, PEX12, PEX14, PEX16, PEX19, PEX2, PEX5, PFDN2, PFDN4, PFDN5, PFDN6, PFKFB3, PFKFB4,
PFKL, PFKM, PFKP, PFN1, PFN2, PGAM1, PGAM2, PGAM4, PGAP2, PGAP3, PGBD2, PGD, PGK1, PGLS, PGM1, PGM2, PGM2L1, PGM3, PGRMC1, PGRMC2, PHACTR1, PHB1, PHB2, PHC1, PHC2,
PHF1, PHF10, PHF11, PHF20, PHF21A, PHF3, PHF5A, PHF6, PHIP, PHKA2, PHKB, PHKG2, PHLDA1, PHLDB1, PHLDB2, PHLPP1, PHPT1, PHYH, PHYHIP, PI4KA, PI4KB, PIANP, PIAS1, PICALM, PIEZO1,
PIGC, PIGF, PIGH, PIGK, PIGO, PIGP, PIGT, PIGV, PIH1D1, PIK3C2A, PIK3C2B, PIK3CB, PIK3IP1, PIK3R1, PIK3R3, PIKFYVE, PILRB, PIM2, PIN1, PIN4, PINK1, PIP, PIP4K2A, PIP4K2B, PIP4K2C,
PIP5K1A, PIP5K1C, PIPOX, PIR, PISD, PITHD1, PITPNA, PITPNB, PITPNC1, PITPNM1, PITPNM2, PITRM1, PIWIL4, PJA1, PJA2, PJVK, PKD1, PKD2, PKHD1L1, PKIA, PKIG, PKM, PKP4, PLA2G2C, PLA2G4C,
PLA2G5, PLAAT1, PLAAT3, PLAAT4, PLAT, PLAUR, PLCB1, PLCB4, PLCD1, PLCD3, PLCD4, PLCE1, PLCH2, PLCL1, PLCXD1, PLD2, PLD3, PLD5, PLEC, PLEK2, PLEKHA3, PLEKHA5, PLEKHA7, PLEKHB1, PLEKHB2,
PLEKHG5, PLEKHG6, PLEKHH2, PLEKHJ1, PLEKHM1, PLEKHM2, PLEKHN1, PLEKHO1, PLEKHO2, PLIN3, PLK2, PLK3, PLOD1, PLOD3, PLP1, PLP2, PLPBP, PLPP1, PLPP3, PLPP7, PLPPR1, PLPPR2, PLPPR4, PLPPR5, PLS1,
PLS3, PLSCR4, PLTP, PLXDC1, PLXNB2, PLXND1, PMEPA1, PMF1, PMP2, PMP22, PMPCA, PMPCB, PMS1, PMS2, PMVK, PNISR, PNKD, PNKP, PNMA1, PNMA8A, PNN, PNPLA6, PNPO, PNPT1, PNRC1,
PNRC2, POC1B, PODXL, PODXL2, POFUT2, POFUT3, POGK, POGZ, POLB, POLD1, POLDIP3, POLE3, POLG, POLL, POLR1D, POLR2A, POLR2B, POLR2C, POLR2E, POLR2F, POLR2G, POLR2H, POLR2J, POLR2J3, POLR2K,
POLR2L, POLR3E, POLR3H, POLR3K, POM121, POM121C, POMGNT1, POMP, POMZP3, PON2, POP4, POP5, POR, POTEF, POU6F2, PP2D1, PPA1, PPA2, PPARD, PPCS, PPFIA1, PPFIA2, PPFIA3, PPFIA4, PPHLN1,
PPIB, PPIC, PPID, PPIE, PPIG, PPIH, PPIL3, PPIL4, PPIP5K1, PPIP5K2, PPM1A, PPM1B, PPM1E, PPM1G, PPM1H, PPM1K, PPME1, PPOX, PPP1CB, PPP1CC, PPP1R10, PPP1R11, PPP1R12A, PPP1R13B, PPP1R14A,
PPP1R15A, PPP1R1B, PPP1R1C, PPP1R2, PPP1R3B, PPP1R3C, PPP1R7, PPP1R8, PPP1R9A, PPP2CA, PPP2CB, PPP2R1A, PPP2R1B, PPP2R2B, PPP2R2C, PPP2R3C, PPP2R5A, PPP2R5B, PPP2R5C, PPP2R5D, PPP2R5E, PPP3CA, PPP3CB, PPP4C, PPP4R1,
PPP4R3A, PPP4R3B, PPP6C, PPP6R1, PPP6R2, PPP6R3, PPRC1, PPT1, PPT2, PPWD1, PQBP1, PRADC1, PRAF2, PRAM1, PRCC, PRCP, PRDM11, PRDM15, PRDM4, PRDX1, PRDX2, PRDX3, PRDX4, PRDX5, PRDX6,
PRELID1, PRELID3B, PREPL, PRICKLE1, PRICKLE2, PRICKLE4, PRKACA, PRKACB, PRKAG1, PRKAR1A, PRKAR1B, PRKAR2A, PRKAR2B, PRKCI, PRKCQ, PRKCSH, PRKDC, PRKG1, PRKRA, PRKRIP1, PRMT1, PRMT2, PRMT5, PRMT9, PRNP,
PRODH, PROS1, PROSER2, PRP4K, PRPF19, PRPF3, PRPF31, PRPF38A, PRPF40A, PRPF6, PRPF8, PRPH2, PRPS1, PRPSAP1, PRPSAP2, PRR12, PRR13, PRR14, PRR16, PRR4, PRR7, PRRC2B, PRRC2C, PRRT3, PRRX2,
PRSS23, PRSS48, PRSS54, PRTFDC1, PRUNE1, PRUNE2, PRXL2B, PSAP, PSD3, PSD4, PSENEN, PSIP1, PSMA1, PSMA2, PSMA3, PSMA4, PSMA5, PSMA6, PSMA7, PSMB1, PSMB2, PSMB3, PSMB4, PSMB5, PSMB6,
PSMB7, PSMC1, PSMC2, PSMC3, PSMC4, PSMC5, PSMC6, PSMD1, PSMD10, PSMD11, PSMD12, PSMD13, PSMD14, PSMD2, PSMD3, PSMD4, PSMD5, PSMD6, PSMD7, PSMD8, PSMD9, PSME1, PSME2, PSME3IP1, PSME4,
PSMF1, PSMG1, PSMG2, PSPH, PSTK, PTBP2, PTCD3, PTCHD3, PTDSS1, PTGES3, PTGR1, PTGS1, PTK2, PTOV1, PTP4A1, PTP4A2, PTP4A3, PTPN11, PTPN12, PTPN13, PTPN18, PTPN6, PTPRA, PTPRN, PTPRN2,
PTPRR, PTPRZ1, PTRH2, PTRHD1, PTS, PTTG1IP, PUF60, PUM1, PUM2, PURA, PUS7, PWP1, PXDC1, PYCR1, PYGM, PYGO1, PYGO2, PYM1, PYROXD1, QARS, QDPR, QKI, QNG1, QRICH1, QSOX1,
R3HCC1, R3HDM1, R3HDM2, R3HDM4, RAB10, RAB11A, RAB11FIP2, RAB11FIP3, RAB11FIP5, RAB13, RAB14, RAB1A, RAB1B, RAB21, RAB23, RAB26, RAB27A, RAB28, RAB2A, RAB2B, RAB31, RAB35, RAB3A, RAB3GAP1, RAB3GAP2,
RAB3IL1, RAB40B, RAB4A, RAB4BP, RAB5A, RAB5B, RAB5C, RAB6A, RAB6C, RAB7A, RAB8A, RAB9A, RABAC1, RABEPK, RABGAP1, RABGAP1L, RABGGTB, RABL3, RABL6, RAC1, RACK1, RAD17, RAD21, RAD23A, RAD23B,
RAD52, RAD54L, RAD9A, RAF1, RALB, RALBP1, RALGAPB, RALGDS, RALY, RAMP1, RAN, RANBP1, RANBP2, RANBP3, RANBP6, RANBP9, RANGAP1, RANGRF, RAP1A, RAP1B, RAP1GAP2, RAP1GDS1, RAP2A, RAP2C, RAPGEF2,
RAPGEF3, RAPGEF5, RARRES2, RARS2, RASA1, RASA4, RASA4B, RASAL3, RASEF, RASSF2, RAX2, RB1CC1, RBBP4, RBBP6, RBBP7, RBBP8NL, RBCK1, RBFOX2, RBIS, RBL2, RBM10, RBM12, RBM14, RBM17, RBM22,
RBM23, RBM25, RBM26, RBM3, RBM34, RBM38, RBM39, RBM42, RBM5, RBM6, RBM7, RBM8A, RBMS1, RBMS3, RBMX2, RBMXL3, RBP1, RBP3, RBPJ, RCAN1, RCAN2, RCBTB1, RCC1L, RCHY1, RCN1,
RCN2, RCOR1, RCOR2, RCOR3, RCSD1, RCVRN, RDH11, RDX, REC114, RECQL, REEP2, REEP3, REEP4, REEP5, REG3G, RELA, RELN, REM1, REPIN1, RER1, RERE, RERG, RETREG1, RETREG2, RETREG3,
RETSAT, REV1, REV3L, REX1BD, REXO2, RFK, RFTN1, RFTN2, RFX5, RGCC, RGL1, RGN, RGP1, RGS11, RGS12, RGS18, RGS2, RGS22, RGS3, RGS5, RGS6, RGS9, RHBDD2, RHBDD3, RHCE,
RHD, RHEB, RHNO1, RHOA, RHOB, RHOBTB3, RHOC, RHOQ, RHOT1, RIBC1, RICTOR, RIDA, RIGI, RIMBP2, RIMS1, RIMS2, RIMS3, RIN2, RING1, RIOK3, RIOX2, RIPOR1, RIPOR3, RLIG1, RMC1,
RMDN2, RMDN3, RMND5A, RNASE1, RNASEH1, RNASEH2C, RNASEK-C17orf49, RND2, RND3, RNF10, RNF103, RNF11, RNF111, RNF114, RNF115, RNF126, RNF13, RNF130, RNF135, RNF138, RNF139, RNF145, RNF167, RNF170, RNF187,
RNF19B, RNF207, RNF31, RNF34, RNF38, RNF4, RNF44, RNF5, RNF6, RNF7, RNF8, RNFT2, RNH1, RNMT, RNPEP, RNPEPL1, RNPS1, RO60, ROBO2, ROCK1, ROGDI, ROMO1, RORA, RPA1, RPA2,
RPA3, RPAIN, RPF2, RPGR, RPL10, RPL10A, RPL11, RPL14, RPL15, RPL17-C18orf32, RPL18, RPL18A, RPL19, RPL21, RPL22, RPL23, RPL24, RPL26L1, RPL27, RPL27A, RPL28, RPL30, RPL32, RPL34, RPL35,
RPL35A, RPL36, RPL36A, RPL36AL, RPL37, RPL37A, RPL38, RPL39, RPL4, RPL41, RPL5, RPL6, RPL8, RPL9, RPLP0, RPLP1, RPLP2, RPN1, RPN2, RPP30, RPRD1A, RPRD2, RPS10, RPS11, RPS13,
RPS14, RPS15, RPS15A, RPS16, RPS17, RPS18, RPS19, RPS19BP1, RPS21, RPS23, RPS24, RPS25, RPS26, RPS27A, RPS27L, RPS28, RPS29, RPS3, RPS3A, RPS4X, RPS4Y1, RPS5, RPS6, RPS6KA1, RPS6KA2,
RPS6KA3, RPS6KL1, RPS7, RPS8, RPS9, RPUSD3, RRAGA, RRAGC, RRAGD, RRBP1, RREB1, RRN3, RRP1, RRS1, RSAD1, RSBN1, RSF1, RSL1D1, RSL24D1, RSPH1, RSPH10B, RSPH10B2, RSPH4A, RSPH6A, RSPO2,
RSRC2, RSRP1, RTBDN, RTCA, RTCB, RTF1, RTKN, RTL6, RTN1, RTN3, RTN4, RTRAF, RUBCN, RUFY1, RUFY3, RUNDC3A, RUNX1T1, RUSC1, RUSC2, RUSF1, RUVBL1, RUVBL2, RWDD1, RXRA, RXRB,
RXRG, RXYLT1, RYBP, RYK, RYR1, RYR2, S100A10, S100A11, S100A13, S100A4, S100A5, S100B, SAA1, SACK1A, SACK1B, SACM1L, SACS, SAE1, SAFB, SAFB2, SALL1, SALL2, SAMD10, SAMD11, SAMD14,
SAMD9, SAMM50, SANBR, SAP18, SAP30BP, SAPCD1, SAR1A, SAR1B, SARAF, SARNP, SARS1, SART1, SART3, SAT1, SATB1, SATL1, SBF2, SBNO1, SBNO2, SC5D, SCAF1, SCAF11, SCAF8, SCAMP2, SCAMP3,
SCAMP5, SCAND3, SCAP, SCARB2, SCCPDH, SCD, SCFD1, SCG2, SCG3, SCG5, SCGB1C1, SCLT1, SCMH1, SCML1, SCN10A, SCN1B, SCN3B, SCNM1, SCNN1A, SCO1, SCO2, SCOC, SCP2, SCPEP1, SCRG1,
SCRN1, SCYL1, SCYL2, SDC2, SDC4, SDCBP, SDF4, SDHAF1, SDHAF4, SDHB, SDHC, SDHD, SDR39U1, SEC11A, SEC11C, SEC13, SEC14L1, SEC14L2, SEC14L5, SEC16A, SEC16B, SEC23A, SEC23B, SEC24A, SEC24B,
SEC24C, SEC31A, SEC61A1, SEC61B, SEC61G, SEC62, SEC63, SECISBP2, SECISBP2L, SEL1L, SEL1L3, SELENBP1, SELENOF, SELENOK, SELENOS, SELENOT, SELENOW, SEM1, SEMA3F, SEMA3G, SEMA4A, SEMA4B, SEMA4C, SEMA6A, SEMA6D,
SENP3, SENP6, SEPHS2, SEPTIN11, SEPTIN2, SEPTIN5, SEPTIN6, SEPTIN7, SEPTIN8, SEPTIN9, SERBP1, SERF1A, SERF1B, SERGEF, SERHL2, SERINC1, SERINC3, SERP1, SERP2, SERPINA3, SERPINB12, SERPINB6, SERPINE2, SERPINF1, SERPING1,
SERPINI1, SERTAD1, SERTAD2, SESN1, SET, SETD1B, SETD2, SETD3, SETD5, SETD9, SETDB1, SF1, SF3A1, SF3A3, SF3B1, SF3B2, SF3B3, SF3B5, SF3B6, SFPQ, SFRP1, SFSWAP, SFT2D1, SFXN3, SFXN5,
SGCE, SGIP1, SGK1, SGMS1, SGSM2, SGSM3, SGTB, SH2B1, SH2B2, SH2B3, SH2D2A, SH2D3A, SH2D4A, SH3BGRL, SH3BGRL2, SH3BGRL3, SH3BP5, SH3GL1, SH3GL2, SH3GLB1, SH3KBP1, SH3RF2, SH3YL1, SHANK2, SHARPIN,
SHC1, SHFL, SHISA3, SHISA4, SHISA5, SHISAL2B, SHKBP1, SHLD2, SHMT2, SHOC2, SHROOM2, SHTN1, SIDT2, SIGMAR1, SIK1, SIK2, SIK3, SIL1, SINHCAF, SIPA1L2, SIRT2, SIRT3, SKA2, SKIC3, SKIC8,
SKP1, SLAMF7, SLBP, SLC10A7, SLC11A2, SLC12A5, SLC12A7, SLC13A4, SLC15A4, SLC16A1, SLC16A4, SLC16A6, SLC16A9, SLC17A7, SLC17A8, SLC18A2, SLC19A2, SLC1A2, SLC1A3, SLC1A4, SLC1A5, SLC20A1, SLC22A17, SLC22A9, SLC23A2,
SLC24A4, SLC25A1, SLC25A11, SLC25A12, SLC25A13, SLC25A14, SLC25A18, SLC25A20, SLC25A22, SLC25A3, SLC25A36, SLC25A4, SLC25A44, SLC25A47, SLC25A5, SLC25A51, SLC25A6, SLC26A10P, SLC26A7, SLC26A9, SLC27A2, SLC28A1, SLC2A1, SLC2A11, SLC2A14,
SLC2A3, SLC30A1, SLC30A8, SLC30A9, SLC35A2, SLC35A5, SLC35B1, SLC35E2A, SLC35E2B, SLC35F2, SLC35G2, SLC37A3, SLC38A1, SLC38A10, SLC38A11, SLC38A2, SLC39A1, SLC39A11, SLC39A13, SLC39A14, SLC39A4, SLC39A6, SLC39A7, SLC3A2, SLC40A1,
SLC44A3, SLC45A4, SLC46A3, SLC47A2, SLC49A4, SLC4A1, SLC4A1AP, SLC4A3, SLC50A1, SLC5A3, SLC5A7, SLC66A2, SLC6A1, SLC6A17, SLC6A4, SLC6A8, SLC71A2, SLC7A1, SLC7A11, SLC7A5, SLC7A6, SLC7A8, SLC8A2, SLC8B1, SLC9A6,
SLC9A7, SLCO4C1, SLCO6A1, SLF1, SLF2, SLIRP, SLIT2, SLITRK6, SLK, SLTM, SMAD1, SMAD2, SMAD3, SMAP2, SMARCA1, SMARCA2, SMARCA4, SMARCA5, SMARCAL1, SMARCB1, SMARCC2, SMARCD1, SMARCE1, SMC1A, SMC3,
SMC5, SMDT1, SMG5, SMIM29, SMIM7, SMN1, SMOX, SMPD4, SMPDL3A, SMS, SMTNL2, SMYD2, SMYD3, SNAP25, SNAP29, SNAP91, SNAPC5, SNAPIN, SNCA, SNCB, SND1, SNF8, SNHG32, SNN, SNORC,
SNPH, SNRK, SNRNP200, SNRNP25, SNRNP27, SNRNP35, SNRNP40, SNRNP48, SNRNP70, SNRPA, SNRPA1, SNRPB, SNRPB2, SNRPC, SNRPD1, SNRPD2, SNRPD3, SNRPF, SNRPG, SNTA1, SNU13, SNUPN, SNURF, SNW1, SNX1,
SNX10, SNX17, SNX19, SNX2, SNX22, SNX25, SNX27, SNX32, SNX4, SNX5, SOBP, SOCS3, SOCS5, SOD1, SOD2, SON, SORBS1, SORBS2, SORBS3, SORL1, SOS2, SOX10, SOX15, SOX9, SP3,
SP8, SPAG16, SPAG17, SPAG7, SPAG8, SPAG9, SPANXD, SPARC, SPARCL1, SPART, SPATA16, SPATA18, SPATA20, SPATA2L, SPATA31G1, SPATA9, SPATS2, SPATS2L, SPCS1, SPCS2, SPDYA, SPEN, SPG11, SPG21, SPG7,
SPHAR, SPIN1, SPIN2B, SPINK4, SPINT2, SPMIP4, SPMIP5, SPNS1, SPOCD1, SPOCK1, SPOCK2, SPON2, SPOP, SPP1, SPPL2A, SPRED1, SPRYD3, SPTAN1, SPTBN1, SPTBN4, SPTLC1, SPTLC3, SPTSSA, SQLE, SQSTM1,
SRCAP, SREBF2, SREK1, SREK1IP1, SRF, SRFBP1, SRGN, SRI, SRL, SRM, SRP14, SRP19, SRP54, SRP68, SRP72, SRP9, SRPK2, SRPK3, SRPRA, SRRD, SRRM1, SRRM2, SRRM4, SRRT, SRSF1,
SRSF10, SRSF11, SRSF2, SRSF3, SRSF4, SRSF5, SRSF6, SRSF7, SRSF9, SS18, SS18L1, SS18L2, SSB, SSBP1, SSBP2, SSH1, SSR1, SSR2, SSR4, SSRP1, SST, SSTR2, SSU72, ST13, ST14,
ST18, ST3GAL4, ST3GAL5, ST6GAL1, ST6GALNAC2, ST6GALNAC5, ST8SIA1, ST8SIA6, STAB2, STAG2, STAM, STAMBP, STARD10, STARD3NL, STARD7, STAT1, STAT3, STAT5B, STAU1, STEAP3, STEEP1, STIL, STIP1, STK26, STK32B,
STK32C, STK40, STMN1, STMN2, STOM, STOML1, STON1, STOX1, STRA13, STRAP, STX10, STX12, STX17, STX19, STX3, STX7, STX8, STXBP1, STXBP3, SUB1, SUCLA2, SUCLG1, SUCO, SUDS3, SUGCT,
SUGP2, SUGT1, SULT1C3, SULT4A1, SUMF2, SUMO1, SUMO3, SUMO4, SUN1, SUN2, SUPT16H, SUPT5H, SUPT6H, SUPT7L, SUPV3L1, SURF1, SUSD4, SUSD6, SUZ12, SV2A, SV2B, SYBU, SYCN, SYCP3, SYF2,
SYN1, SYNCRIP, SYNE1, SYNE2, SYNGR1, SYNJ1, SYNJ2BP, SYNPO, SYP, SYPL1, SYT1, SYT11, SYT13, SYT14, SYT4, SYVN1, SZRD1, TAB2, TACC1, TACC2, TADA3, TAF11, TAF15, TAF1D, TAF2,
TAF6, TAF7, TAF9, TAFA3, TAFA4, TAGLN, TAGLN3, TALDO1, TAMALIN, TANC1, TANK, TAOK1, TAOK3, TAP1, TAPBP, TARBP1, TARDBP, TARS1, TARS2, TARS3, TASOR, TATDN1, TATDN2, TAX1BP1, TBC1D10A,
TBC1D14, TBC1D15, TBC1D16, TBC1D17, TBC1D2, TBC1D22B, TBC1D4, TBC1D5, TBC1D8, TBC1D8B, TBC1D9, TBC1D9B, TBCA, TBCB, TBCE, TBK1, TBKBP1, TBL1X, TBL1XR1, TBL2, TBPL1, TBX21, TCAF1, TCEA1, TCEA2,
TCEAL1, TCEAL2, TCEAL3, TCEAL4, TCEAL5, TCEAL7, TCEAL9, TCEANC2, TCERG1, TCF12, TCF20, TCF25, TCF4, TCF7L1, TCF7L2, TCOF1, TCP1, TCTA, TCTN2, TCTN3, TDG, TDP2, TDRD7, TDRD9, TEAD3,
TECPR1, TECR, TECRL, TEDC1, TENT4A, TENT5A, TEPSIN, TERF1, TERF2, TERF2IP, TERT, TET2, TET3, TEX2, TEX261, TEX35, TF, TFAP4, TFDP1, TFDP2, TFE3, TFEB, TFF1, TFPI2, TFPT,
TFRC, TGFBI, TGFBR2, TGFBR3, TGM7, TGOLN2, THAP11, THAP12, THAP4, THAP7, THBS4, THOC2, THOC7, THRA, THUMPD1, THY1, TIA1, TIAL1, TICAM2, TIGAR, TIGD4, TIGD5, TIGD7, TIMM13, TIMM17A,
TIMM17B, TIMM22, TIMM23B, TIMM8B, TIMM9, TIMMDC1, TIMP1, TIMP2, TIMP3, TINF2, TIPE3, TIRAP, TJP1, TJP2, TK2, TKT, TLCD3B, TLE1, TLE2, TLE4, TLE5, TLK1, TLK2, TLN1, TLN2,
TM2D1, TM2D2, TM2D3, TM4SF1, TM4SF4, TM6SF2, TM7SF3, TM9SF1, TM9SF2, TM9SF3, TM9SF4, TMA7, TMBIM6, TMC6, TMCC2, TMCO1, TMED1, TMED10, TMED2, TMED3, TMED5, TMED9, TMEM106B, TMEM106C, TMEM109,
TMEM115, TMEM117, TMEM123, TMEM126A, TMEM126B, TMEM127, TMEM128, TMEM130, TMEM131, TMEM134, TMEM147, TMEM14A, TMEM14B, TMEM150A, TMEM163, TMEM165, TMEM176A, TMEM176B, TMEM18, TMEM183A, TMEM184B, TMEM184C, TMEM196, TMEM203, TMEM205,
TMEM214, TMEM222, TMEM230, TMEM231, TMEM243, TMEM245, TMEM248, TMEM25, TMEM254, TMEM260, TMEM263, TMEM33, TMEM35A, TMEM41B, TMEM43, TMEM44, TMEM47, TMEM50B, TMEM53, TMEM59, TMEM59L, TMEM63B, TMEM68, TMEM70, TMEM80,
TMEM87A, TMEM92, TMEM94, TMEM97, TMEM9B, TMF1, TMIE, TMPRSS11A, TMPRSS15, TMSB10, TMSB4X, TMSB4Y, TMT1A, TMTC1, TMTC3, TMUB1, TMX1, TMX2, TMX3, TMX4, TNFAIP1, TNFRSF10B, TNFRSF12A, TNFRSF14, TNFRSF21,
TNIK, TNK2, TNKS, TNKS2, TNPO1, TNPO2, TNPO3, TNRC6A, TNRC6B, TNS1, TNS2, TNS3, TOB1, TOB2, TOGARAM1, TOLLIP, TOMM20, TOMM22, TOMM40, TOMM7, TOMM70, TOP1, TOP2B, TOPORS, TOR1AIP1,
TOR1AIP2, TOR3A, TOX4, TP53BP1, TP53BP2, TP53I11, TP53INP2, TPD52, TPD52L1, TPD52L2, TPGS2, TPH1, TPI1, TPM1, TPM2, TPM4, TPMT, TPP1, TPP2, TPR, TPRG1L, TPRKB, TPRN, TPST1, TPT1,
TRA2A, TRA2B, TRAF1, TRAF4, TRAF7, TRAK1, TRAK2, TRAM1, TRAPPC11, TRAPPC12, TRAPPC14, TRAPPC2, TRAPPC2L, TRAPPC3, TRAPPC4, TRAPPC6A, TRAPPC8, TRIAP1, TRIB1, TRIB2, TRIB3, TRIM13, TRIM2, TRIM28, TRIM33,
TRIM36, TRIM37, TRIM44, TRIM51, TRIM62, TRIM63, TRIM7, TRIM8, TRIM9, TRIP12, TRIP6, TRIR, TRIT1, TRMT11, TRMT1L, TRMT61A, TRPC1, TRPT1, TRPV6, TRUB1, TSC1, TSC2, TSC22D1, TSC22D2, TSC22D3,
TSC22D4, TSEN15, TSEN34, TSG101, TSHZ2, TSKU, TSLIG3A, TSN, TSNAX, TSPAN13, TSPAN3, TSPAN5, TSPAN6, TSPAN7, TSPAN9, TSPOAP1, TSPYL1, TSPYL2, TSPYL4, TSPYL5, TSR3, TSSK3, TSTD2, TTBK1, TTC1,
TTC14, TTC17, TTC19, TTC23, TTC3, TTI1, TTLL1, TTN, TTR, TTYH2, TUB, TUBA1A, TUBA4A, TUBB, TUBB6, TUBG1, TUBGCP4, TUFM, TUFT1, TULP1, TULP4, TUSC2, TUT1, TUT4, TWF1,
TWF2, TXN, TXN2, TXNDC11, TXNDC15, TXNDC17, TXNIP, TXNL1, TXNL4A, TXNRD1, TXNRD2, TYK2, TYMS, TYRO3, TYROBP, TYW5, U2AF1, U2AF2, U2SURP, UAP1, UBA1, UBA2, UBA3, UBA52, UBA6,
UBAC1, UBAP1, UBAP2, UBAP2L, UBB, UBC, UBE2A, UBE2B, UBE2C, UBE2D2, UBE2D3, UBE2E1, UBE2E2, UBE2E3, UBE2F, UBE2G1, UBE2I, UBE2J1, UBE2K, UBE2L3, UBE2L6, UBE2M, UBE2N, UBE2O, UBE2Q1,
UBE2Q2, UBE2V1, UBE2V2, UBE2Z, UBE3A, UBE3C, UBE3D, UBE4A, UBE4B, UBIAD1, UBL3, UBL4A, UBL5, UBN1, UBP1, UBQLN1, UBQLN2, UBR1, UBR2, UBR3, UBR4, UBR5, UBR7, UBTD1, UBTF,
UBXN1, UBXN11, UBXN2B, UBXN4, UBXN6, UBXN7, UCHL1, UCHL3, UCKL1, UCMA, UCP2, UFC1, UFD1, UFL1, UFM1, UFSP2, UGCG, UGGT2, UGP2, UGT3A1, UHMK1, ULK4, UNC119, UNC13A, UNC13B,
UNC13C, UNC45A, UNC50, UNC80, UNG, UPF3A, UPF3B, UPK3B, UPP1, UQCR10, UQCR11, UQCRB, UQCRC1, UQCRC2, UQCRFS1, UQCRH, UQCRQ, URI1, URM1, UROD, UROS, USB1, USE1, USO1, USP1,
USP10, USP11, USP12, USP13, USP14, USP15, USP22, USP33, USP34, USP39, USP4, USP46, USP47, USP48, USP5, USP6NL, USP7, USP8, USP9X, USP9Y, USPL1, UTP11, UTP14A, UTP14C, UTP18,
UTP23, UTP6, UXT, VAMP1, VAMP2, VAMP3, VAMP4, VAMP7, VAPB, VASH1, VAT1L, VBP1, VCAM1, VCL, VCP, VDAC1, VDAC2, VDAC3, VEGFA, VEZF1, VGF, VGLL4, VIM, VIRMA, VKORC1,
VMP1, VOPP1, VPS13A, VPS13C, VPS16, VPS26A, VPS26B, VPS28, VPS35L, VPS36, VPS37B, VPS37C, VPS39, VPS45, VPS4A, VPS4B, VPS51, VPS52, VPS72, VRK3, VTI1A, VTI1B, VWA5A, VWF, WAC,
WARS1, WASF1, WASF2, WASF3, WASHC2A, WASHC3, WASHC4, WBP11, WBP1L, WBP2, WBP4, WDFY1, WDR1, WDR11, WDR13, WDR17, WDR26, WDR37, WDR41, WDR45, WDR45B, WDR47, WDR48, WDR55, WDR59,
WDR6, WDR7, WDR73, WDR77, WDR82, WDR83, WDR83OS, WDTC1, WFDC2, WFS1, WHRN, WIF1, WIPF1, WIPF2, WIPI2, WIZ, WLS, WNK1, WNK2, WNK4, WNT10B, WNT3A, WSB1, WSB2, WSCD1,
WTAP, WWP1, WWP2, XAGE2, XBP1, XKR8, XPA, XPC, XPNPEP1, XPNPEP3, XPO1, XPO4, XPO5, XPO6, XPO7, XPOT, XRCC1, XRCC3, XRCC5, XRCC6, XRN2, XYLT2, YARS1, YBX1, YBX3,
YEATS2, YEATS4, YES1, YIPF1, YIPF2, YIPF3, YIPF6, YJU2B, YLPM1, YME1L1, YPEL1, YPEL5, YS003, YTHDC1, YTHDC2, YTHDF1, YTHDF2, YWHAB, YWHAE, YWHAH, YWHAQ, YWHAZ, YY1, YY1AP1, ZBED1,
ZBED10P, ZBED5, ZBED8L, ZBTB1, ZBTB11, ZBTB16, ZBTB18, ZBTB20, ZBTB22, ZBTB38, ZBTB4, ZBTB44, ZBTB9, ZC3H11A, ZC3H13, ZC3H14, ZC3H15, ZC3H4, ZC3H6, ZC3H7A, ZC3H7B, ZCCHC10, ZCCHC14, ZCCHC24, ZCCHC8,
ZCCHC9, ZCRB1, ZDBF2, ZDHHC11, ZDHHC17, ZDHHC19, ZDHHC5, ZDHHC6, ZDHHC7, ZDHHC8, ZEB1, ZFAND1, ZFAND2B, ZFAND3, ZFAND4, ZFAND5, ZFAND6, ZFAT, ZFC3H1, ZFHX2, ZFHX4, ZFP36, ZFP36L1, ZFP36L2, ZFP69,
ZFR, ZFYVE16, ZFYVE27, ZHX1, ZHX2, ZIC1, ZIC2, ZIM3, ZKSCAN1, ZMAT1, ZMAT2, ZMAT3, ZMIZ1, ZMIZ2, ZMPSTE24, ZMYM2, ZMYM3, ZMYM4, ZMYM6, ZMYND11, ZMYND8, ZNF12, ZNF146, ZNF148, ZNF181,
ZNF189, ZNF207, ZNF212, ZNF213, ZNF219, ZNF230, ZNF236, ZNF24, ZNF248, ZNF266, ZNF28, ZNF280D, ZNF292, ZNF30, ZNF300, ZNF302, ZNF32, ZNF326, ZNF329, ZNF331, ZNF337, ZNF354C, ZNF365, ZNF384, ZNF385A,
ZNF385B, ZNF410, ZNF419, ZNF423, ZNF428, ZNF444, ZNF451, ZNF462, ZNF467, ZNF485, ZNF503, ZNF511, ZNF512B, ZNF521, ZNF526, ZNF532, ZNF536, ZNF540, ZNF544, ZNF546, ZNF547, ZNF554, ZNF562, ZNF563, ZNF565,
ZNF573, ZNF574, ZNF579, ZNF581, ZNF585A, ZNF594, ZNF595, ZNF605, ZNF607, ZNF609, ZNF624, ZNF629, ZNF641, ZNF646, ZNF652, ZNF669, ZNF670, ZNF672, ZNF680, ZNF687, ZNF688, ZNF692, ZNF7, ZNF704, ZNF706,
ZNF721, ZNF75A, ZNF75D, ZNF76, ZNF768, ZNF786, ZNF791, ZNF813, ZNF816, ZNF823, ZNF83, ZNF875, ZNF91, ZNFX1, ZNG1F, ZNHIT1, ZNHIT3, ZNRF2, ZNRF4, ZP3, ZRANB1, ZRANB2, ZSCAN18, ZSCAN22, ZSCAN29,
ZSWIM5, ZSWIM8, ZUP1, ZXDC, ZYG11A, ZYX
